mesenchymal cell apoptotic process
Macaca mulatta, Gene Ontology annotations

Any apoptotic process in a mesenchymal cell. A mesenchymal cell is a loosely associated cell that is part of the connective tissue in an organism. Mesenchymal cells give rise to more mature connective tissue cell types.

Identifier: GO:0097152
Parent terms: is a apoptotic process
Aspect: biological process
Evidence codes: IEA electronic annotation

Genes annotated directly (1):
- EDNRA (endothelin receptor type A): involved in, IEA
